microRNA set: positive regulation of cold-induced thermogenesis (GO:0120162)
Species: Rattus norvegicus
Database: miEAA, GO Annotations indirect mature

microRNAs (11):
rno-miR-1-3p rno-miR-150-5p rno-miR-203a-3p rno-miR-290 rno-miR-29a-3p rno-miR-29b-3p rno-miR-30e-5p rno-miR-320-3p rno-miR-34a-5p rno-miR-378a-3p rno-miR-542-3p
